Radial ray agenesis
Homo sapiens, Enrichr library Rare Diseases GeneRIF ARCHS4 Predictions

Set type: genes associated with a disease
Resource: https://www.ncbi.nlm.nih.gov/gene/about-generif

Genes (200):
AC004980.7, AC008686.1, AC091493.1, ACP4, ADNP, AJM1, ALYREF, AP000721.4, ARHGDIA, ARHGEF10, ARK2C, ARMC9, ATF6, AURKB, BIRC5, BRICD5, CBX2, CCNF, CDC20, CDC25A, CDT1, CENPA, CFAP251, CGB7, CHAF1A,
CIMAP1A, CLSPN, COG8, COMMD4, COX20, CPEB1, CSNK1D, CTB-50L17.10, CTB-60B18.10, CTD-2062F14.2, CTU2, DCUN1D3, DFFA, DHFR, DHX33, DMPK, DNAJB5P1, DNASE1L2, DNMT3A, DPPA4, DUS1L, DVL2, E4F1, EFNB3, EME2,
EMG1, EMX2, ESPL1, EXOSC6, FANCD2, FEM1A, FKBP9P1, FOXD4L4, FOXM1, FSCN2, FZD2, FZD5, FZD7, FZR1, GBP1P1, GCM1, GGCX, GINS1, GINS2, GINS4, GJC1, GLIS2, GPR179, GSTO2, GSTT1,
GTSE1, H2AX, HMGB3, HMGN1P14, HNRNPA1, HSD17B1P1, HTATSF1P1, IBA57, IGF2BP1, IQGAP3, JMJD8, KAZALD1, KIF20A, KIF26A, KLLN, KPNB1, KRT8P29, L3MBTL4, LENEP, LMNB2, LRFN4, LRRC24, LSM12, MAP3K12, MAS1,
MCCD1, MCM4, MID1, MLST8, MMACHC, MSLNL, MTHFD1, MTHFD2P1, MYBL2, NLE1, NOVA2, NT5DC2, NTN3, NTNG1, NUBPL, NXN, OR6L2P, P2RX2, P2RY11, PAICS, PAQR4, PCNX2, PDGFA, PEX39, PFAS,
PGAM5, PKMYT1, PLAG1, PLK1, PPARG, PTGER1, PTGFRN, PUS1, RAB11FIP3, RAB26, RABL6, RAN, RCC1, RCE1, RNF224, RNF225, RP11-24B13.2, RP11-329N22.2, RP11-354K4.1, RP11-484L7.1, RP11-93O17.2, RP5-928E24.4, RPS3AP46, RTEL1-TNFRSF6B, SAMD11,
SAPCD2, SCUBE1, SIPA1L2, SLC12A8, SLC25A10, SLC25A35, SLC33A2, SLC9A5, SLFNL1, SLIT2, SMO, SPSB2, SRGAP1, ST3GAL2, SULT1A1, SYDE1, SYT12, TAS1R3, TEAD2, TEDC2, TICRR, TIGD5, TIMELESS, TIMM50, TLCD1,
TLCD3A, TMEM120B, TMEM184A, TMEM98, TMTC3, TONSL, TRIM28, TRIM41, TRIM7, TTL, TXN2, UBE2S, UFSP1, VDAC1P8, VSIG10, WFIKKN1, ZBTB12, ZNF324, ZNF414, ZNF446, ZNF493, ZNF578, ZNF629, ZNF688, ZNF79
